Organism: Homo sapiens
Source: Enrichr library DSigDB
Set type: genes related to a drug: targets, kinase assay hits, perturbation signatures and literature links
Resource: http://tanlab.ucdenver.edu/DSigDB/DSigDBv1.0/

Genes (54):
HTR1B AHR GCG CNR1 CFTR CHRM4 HTR3A HTR1F RGS4 PRL NNT FGA HTR2A ACHE IGLL2P GFER TNF ADRA1A IL6 HTR2C HBB TACR2 CDT1 HTR1D PNPLA3
INS DRD1 HSD11B1 AGRP BORA CCK CYP2C8 TNFRSF13C HTT GAA HTR4 GYPE LEP HTR6 HTR7 DRD2 DHX8 POMC BID PLXNA3 CYGB SERPINF2 HTR1A DRD3 CHRM1
HTR1E DDR2 BDNF-AS CHRM5

Gene set: olanzapine BOSS
